GOBP_REGULATION_OF_HEART_GROWTH
Homo sapiens, MSigDB 2026.2.Hs, GO biological process

regulation of heart growth

Exact source: GO:0060420

Members (59):
- ERBB4 (erb-b2 receptor tyrosine kinase 4)
- TP73 (tumor protein p73)
- AKAP6 (A-kinase anchoring protein 6)
- NOTCH1 (notch receptor 1)
- NOG (noggin)
- RGS4 (regulator of G protein signaling 4)
- MEF2C (myocyte enhancer factor 2C)
- PPARA (peroxisome proliferator activated receptor alpha)
- MIR509-1 (microRNA 509-1)
- ACACB (acetyl-CoA carboxylase beta)
- TBX5 (T-box transcription factor 5)
- MIR199A1 (microRNA 199a-1)
- MIR222 (microRNA 222)
- FOXP1 (forkhead box P1)
- YAP1 (Yes1 associated transcriptional regulator)
- TOMM70 (translocase of outer mitochondrial membrane 70)
- FGF2 (fibroblast growth factor 2)
- FGFR2 (fibroblast growth factor receptor 2)
- ZFPM2 (zinc finger protein, FOG family member 2)
- MIR19A (microRNA 19a)
- CTDP1 (CTD phosphatase 1)
- MIR873 (microRNA 873)
- EDN1 (endothelin 1)
- CCNB1 (cyclin B1)
- RBPJ (recombination signal binding protein for immunoglobulin kappa J region)
- WT1 (WT1 transcription factor)
- TGFBR3 (transforming growth factor beta receptor 3)
- TBX20 (T-box transcription factor 20)
- MIR204 (microRNA 204)
- BMPR1A (bone morphogenetic protein receptor type 1A)
- RGS2 (regulator of G protein signaling 2)
- MIR1-1 (microRNA 1-1)
- MIR548C (microRNA 548c)
- VGLL4 (vestigial like family member 4)
- CDK1 (cyclin dependent kinase 1)
- DUSP6 (dual specificity phosphatase 6)
- TBX2 (T-box transcription factor 2)
- KCNK2 (potassium two pore domain channel subfamily K member 2)
- CAV3 (caveolin 3)
- MIR199B (microRNA 199b)
- RBP4 (retinol binding protein 4)
- TGFBR1 (transforming growth factor beta receptor 1)
- MIR200B (microRNA 200b)
- IGF1 (insulin like growth factor 1)
- YY1 (YY1 transcription factor)
- MIR208A (microRNA 208a)
- PAK1 (p21 (RAC1) activated kinase 1)
- RUNX1 (RUNX family transcription factor 1)
- PIM1 (Pim-1 proto-oncogene, serine/threonine kinase)
- G6PD (glucose-6-phosphate dehydrogenase)
- MIR590 (microRNA 590)
- PROX1 (prospero homeobox 1)
- MIR19B1 (microRNA 19b-1)
- BMP10 (bone morphogenetic protein 10)
- BASP1 (brain abundant membrane attached signal protein 1)
- GLI1 (GLI family zinc finger 1)
- NRG1 (neuregulin 1)
- GSK3A (glycogen synthase kinase 3 alpha)
- MIR25 (microRNA 25)
